Organism: Canis lupus familiaris
Source: Gene Ontology annotations
Aspect: biological process
Evidence codes: IEA electronic annotation

Genes annotated directly (1):
- GRK2 (G protein-coupled receptor kinase 2): involved in, IEA

GO term: negative regulation of the force of heart contraction by chemical signal
Any process which decreases the force of heart muscle contraction mediated by chemical signaling, hormonal, autocrine or paracrine.
Identifier: GO:0003108
Parent terms: is a regulation of the force of heart contraction by chemical signal; is a negative regulation of heart contraction
